abnormal interventricular septum morphology
Mus musculus (genes given as human orthologs), Harmonizome dataset MPO Gene-Phenotype Associations

any structural anomaly of the wall between the two lower chambers of the heart; the ventricular septum consists of a very small membranous portion just beneath the aortic valve, and a large thick muscular portion consisting of three sections including the inlet septum, the trabecular septum, and the outlet septum (Mammalian Phenotype Ontology, MP_0000281)

Link: http://www.informatics.jax.org/searches/Phat.cgi?id=MP:0000281
Set type: phenotype
Association: gene-phenotype associations from phenotyping studies of knockout mice
Measurement: association by various assays depending on phenotype

Genes (209):
ABL1, ACKR3, ACVR2B, ADAM17, ADAM19, ADAMTS6, AGTR2, AIP, ALDH1A2, ANKS6, AP2B1, ARID1A, ATE1, ATP2A2, B9D1, BAZ1B, BICC1, BMP4, BMPR2, CALR, CAV1, CAV3, CC2D2A, CCDC39, CCN1,
CCN3, CEP290, CFC1, CHD7, CITED2, CNTRL, CREBBP, CRKL, CXCL12, CXCR4, CYP51A1, DAAM1, DAND5, DAW1, DCTN5, DES, DHRS3, DNAAF4, DNAH11, DNAH5, DNM2, DNMT3B, DOCK1, DRC1, DVL2,
ECE1, EDN1, EDNRA, EFNA1, EGLN1, EP300, EPO, EPOR, FBLN1, FENDRR, FES, FGF19, FGFR2, FGFRL1, FKBP1A, FKBP1B, FLNA, FOXC1, FOXC2, FOXP1, GATA4, GATA5, GBE1, GBX2, GDF1,
GJA1, GJA5, GPC3, GRK2, GYS1, HAND1, HAND2, HDAC2, HECTD1, HEG1, HEXIM1, HEY2, HHEX, HOXA1, HOXB4, HSPB8, IDUA, IFT25, IFT88, IGF2R, IL6, INS, JARID2, JMJD6, JUN,
KAT6A, KDM6A, KIF7, KLF3, KLK3, LBX1, LEFTY1, LIN28A, LRP2, LTBP1, LUZP1, LY6E, MEGF8, MEN1, MGRN1, MMP21, MMP9, MRTFB, MYCN, MYH10, MYL2, MYLK3, NACA, NCOR2, NF1,
NFATC1, NIPBL, NKX2-5, NODAL, NOS3, NPRL3, NSD2, NTF3, NTRK3, NXN, ODAD2, OPA3, OSR1, OVOL2, PAX3, PBRM1, PCSK5, PCSK6, PDGFRA, PDLIM3, PDPN, PDS5A, PDS5B, PEPD, PHC1,
PIP5K1C, PITX2, PKD1, PKD2, PLAGL1, PLVAP, PNN, PNPLA2, PPARG, PPP1R13L, PRICKLE1, PSEN1, PTK7, PTPN11, RAF1, RERE, RFX3, RIPPLY3, RNF4, ROBO1, ROR2, RXRA, RYR2, SALL4, SEMA3C,
SH3PXD2B, SIRT1, SLC39A4, SMAD6, SMAD7, SMARCA4, SMYD1, SOS1, SOX11, SOX4, SRSF10, SSR1, SUFU, TAB1, TBX1, TBX3, TBX5, TCTN2, TFAP2A, TGFB2, TGFBR3, THBS1, TLL1, TNNI3, TRIP11,
TXNRD2, VANGL2, VCAM1, VEGFA, XIRP2, YWHAE, ZBTB14, ZFPM2, ZIC3
